# positive regulation of cytoskeleton organization

Organism: Canis lupus familiaris
Source: Gene Ontology annotations
Aspect: biological process
Evidence codes: IEA electronic annotation

Any process that activates or increases the frequency, rate or extent of the formation, arrangement of constituent parts, or disassembly of cytoskeletal structures.

Genes annotated directly: involved in, IEA (5):
FCHSD2 PFDN2 KATNBL1 FCHSD1 EVL

Further genes annotated to more specific terms (107):
- A0A8I3P6S3
- NUMA1 (nuclear mitotic apparatus protein 1)
- CDC42EP1 (CDC42 effector protein 1)
- CDC42EP4 (CDC42 effector protein 4)
- PPP1R35 (protein phosphatase 1 regulatory subunit 35)
- CFL2 (cofilin 2)
- MAPK15 (mitogen-activated protein kinase 15)
- PFN2 (profilin 2)
- LOC475831 (myomegalin-like)
- DYNC1H1 (dynein cytoplasmic 1 heavy chain 1)
- CCDC88A (coiled-coil domain containing 88A)
- ACTN2 (actinin alpha 2)
- ARHGEF10 (Rho guanine nucleotide exchange factor 10)
- SASS6 (SAS-6 centriolar assembly protein)
- APOA1 (apolipoprotein A1)
- HSPA1A (heat shock protein 70)
- CARMIL1 (capping protein regulator and myosin 1 linker 1)
- F2RL1 (F2R like trypsin receptor 1)
- TESK1 (testis associated actin remodelling kinase 1)
- SPAG5 (sperm associated antigen 5)
- CKAP5 (cytoskeleton associated protein 5)
- STMN2 (stathmin 2)
- CDC42EP2 (CDC42 effector protein 2)
- EDN1 (endothelin 1)
- ALOX15 (arachidonate 15-lipoxygenase)
- CLIP1 (CAP-Gly domain containing linker protein 1)
- SH3PXD2B (SH3 and PX domains 2B)
- FERMT2 (FERM domain containing kindlin 2)
- CCDC15 (coiled-coil domain containing 15)
- MYOC (myocilin)
- NUP62 (nucleoporin 62)
- CDC42EP3 (CDC42 effector protein 3)
- PTK2B (protein tyrosine kinase 2 beta)
- MTSS1 (MTSS I-BAR domain containing 1)
- BAIAP2 (BAR/IMD domain containing adaptor protein 2)
- PLEK (pleckstrin)
- NCKAP1 (NCK associated protein 1)
- RAPGEF3 (Rap guanine nucleotide exchange factor 3)
- LPAR1 (lysophosphatidic acid receptor 1)
- CEP120 (centrosomal protein 120)
- FHOD3 (formin homology 2 domain containing 3)
- WHAMM (WASP homolog associated with actin, golgi membranes and microtubules)
- BMP10 (bone morphogenetic protein 10)
- CDC42EP5 (CDC42 effector protein 5)
- DCTN1 (dynactin subunit 1)
- CCL26 (C-C motif chemokine ligand 26)
- LIMK1 (LIM domain kinase 1)
- SERPINF2 (serpin family F member 2)
- TGFB3 (transforming growth factor beta 3)
- A0A8I3N0P9
- GPR65 (G protein-coupled receptor 65)
- CRACD (capping protein inhibiting regulator of actin dynamics)
- PPM1E (protein phosphatase, Mg2+/Mn2+ dependent 1E)
- CEP295 (centrosomal protein 295)
- SLAIN1 (SLAIN motif family member 1)
- CTTN (cortactin)
- GIT1 (GIT ArfGAP 1)
- NCK1 (NCK adaptor protein 1)
- KATNB1 (katanin regulatory subunit B1)
- SYNPO (synaptopodin)
- SNX9 (sorting nexin 9)
- LIMA1 (LIM domain and actin binding 1)
- WASF2 (WASP family member 2)
- LMOD2 (leiomodin 2)
- NAV3 (neuron navigator 3)
- PYCARD (PYD and CARD domain containing)
- A0A8I3RV69
- ARHGEF10L (Rho guanine nucleotide exchange factor 10 like)
- FER (FER tyrosine kinase)
- DRG1 (developmentally regulated GTP binding protein 1)
- VIL1 (villin 1)
- SYNPO2L (synaptopodin 2 like)
- NF2 (NF2, moesin-ezrin-radixin like (MERLIN) tumor suppressor)
- CSF3 (colony stimulating factor 3)
- A0A8I3NXL7
- RPS3 (ribosomal protein S3)
- ANKRD53 (ankyrin repeat domain 53)
- WASF1 (WASP family member 1)
- SYNPO2 (synaptopodin 2)
- WASF3 (WASP family member 3)
- PFN3 (profilin 3)
- PFN1 (profilin 1)
- PRKCE (protein kinase C epsilon)
- PROX1 (prospero homeobox 1)
- PDE4DIP (phosphodiesterase 4D interacting protein)
- ABL1 (ABL proto-oncogene 1, non-receptor tyrosine kinase)
- CDK5RAP2 (CDK5 regulatory subunit associated protein 2)
- SLAIN2 (SLAIN motif family member 2)
- CCL21 (C-C motif chemokine ligand 21)
- BAIAP2L1 (BAR/IMD domain containing adaptor protein 2 like 1)
- PDXP (pyridoxal phosphatase)
- PSRC1 (proline and serine rich coiled-coil 1)
- LMOD1 (leiomodin 1)
- RHOC (ras homolog family member C)
- FHOD1 (formin homology 2 domain containing 1)
- BAIAP2L2 (BAR/IMD domain containing adaptor protein 2 like 2)
- FES (FES proto-oncogene, tyrosine kinase)
- VASP (vasodilator stimulated phosphoprotein)
- LIMCH1 (LIM and calponin homology domains 1)
- SPAST (spastin)
- NES (nestin)
- EPHA1 (EPH receptor A1)
- RGCC (regulator of cell cycle)
- OCLN (occludin)
- STIL (STIL centriolar assembly protein)
- NCK2 (NCK adaptor protein 2)
- LOC106558389 (profilin-1-like)

Identifier: GO:0051495
Synonyms: positive regulation of cytoskeleton organisation; up regulation of cytoskeleton organization; up-regulation of cytoskeleton organization; upregulation of cytoskeleton organization
Parent terms: is a positive regulation of organelle organization; is a regulation of cytoskeleton organization
Regulates: positively regulates cytoskeleton organization
Child terms with annotated genes: positive regulation of actin filament depolymerization (8); positive regulation of actin filament polymerization (30); positive regulation of intermediate filament depolymerization (1); positive regulation of microtubule polymerization or depolymerization (21); positive regulation of actin filament bundle assembly (37); positive regulation of centriole replication (7); positive regulation of actin nucleation (6); positive regulation of sarcomere organization (3); positive regulation of spindle assembly (4)
